# mmu-miR-3618-3p

Organism: Mus musculus
Source: DIANA-TarBase v9

Targets supported by HITS-CLIP (1):
- Jade3 (jade family PHD finger 3)
